# vestibular ganglion inferior part

Organism: Mus musculus
Source: Alliance of Genome Resources curated wild-type expression
Aspect: anatomical structure

Genes expressed here (1):
- Sox10 (SRY (sex determining region Y)-box 10): (TS27, knock-in reporter) PMID:23684581

Identifier: EMAPA:37009
Parent terms: part of vestibular ganglion
